Organism: Homo sapiens
Source: Human Protein Atlas

Genes (20):
HEATR3, RPL11, RPL15, RPL18, RPL26, RPL27, RPL35, RPL35A, RPL5, RPS10, RPS15A, RPS17, RPS19, RPS24, RPS26, RPS27, RPS28, RPS29, RPS7, TSR2

Gene class: Diamond-Blackfan anemia
